GO term: guanyl-nucleotide exchange factor complex
Species: Gallus gallus
Database: Gene Ontology annotations
Description: A protein complex that stimulates the exchange of guanyl nucleotides associated with a GTPase.
Identifier: GO:0032045
Parent terms: is a intracellular protein-containing complex
Child terms with annotated genes: eukaryotic translation initiation factor 2B complex (5); Ric1-Rgp1 guanyl-nucleotide exchange factor complex (1); Mon1-Ccz1 complex (3); Ragulator complex (3)
Aspect: cellular component
Evidence codes: IBA biological aspect of ancestor; IEA electronic annotation

Genes annotated directly (3):
- ELMO1 (engulfment and cell motility 1): part of, IBA; IEA
- KNDC1 (kinase non-catalytic C-lobe domain containing 1): part of, IBA
- SMCR8 (Smith-Magenis syndrome chromosome region, candidate 8): part of, IBA; IEA

Genes annotated directly: part of, IEA (4):
- C9orf72 (C9orf72-SMCR8 complex subunit homolog)
- DGKI (diacylglycerol kinase iota)
- PDE3B (phosphodiesterase 3B)
- RASGRP3 (RAS guanyl releasing protein 3)

Further genes annotated to more specific terms (12):
EIF2B4, EIF2B5, MON1A, RIC1, LAMTOR5, RMC1, LAMTOR3, EIF2B1, CCZ1, LAMTOR1, EIF2B3, EIF2B2
